N-acylphosphatidylethanolamine-specific phospholipase D activity
Caenorhabditis elegans, Gene Ontology annotations

Catalysis of the reaction: an N-acyl-1,2-diacyl-sn-glycero-3-phosphoethanolamine (NAPE) + H2O = an N-acylethanolamine (NAE) + a 1,2-diacyl-sn-glycero-3-phosphate + H+.

Identifier: GO:0070290
Synonyms: N-acyl-phosphatidylethanolamine-specific phospholipase D activity; NAPE-specific phospholipase D activity
Parent terms: is a D-type glycerophospholipase activity
Aspect: molecular function
Evidence codes: IBA biological aspect of ancestor; IDA direct assay; IEA electronic annotation

Genes annotated directly (2):
- nape-2 (N-acyl-phosphatidylethanolamine-hydrolyzing phospholipase D 2): enables, IDA PMID:25423491; IEA; IBA
- nape-1 (N-acyl-phosphatidylethanolamine-hydrolyzing phospholipase D 1): enables, IDA PMID:25423491; IEA; IBA
